Lethal congenital contracture syndrome type 2 ORPHA:137776
Homo sapiens, Enrichr library Orphanet Augmented 2021

Set type: genes associated with a disease
Resource: http://www.orphadata.org/

Genes (101):
AGR2, AP1M2, ARFGEF3, ARHGEF16, ATP2C2, AZGP1, B3GNT3, BICDL2, C11orf52, C1orf210, CAMSAP3, CAPN13, CBLC, CDH1, CDS1, CGN, CHMP4C, CKMT1A, CKMT1B, CLDN3, CLDN4, COBL, CRB3, CXADR, CYP2J2,
DSP, EFNA1, EHF, ELF3, EMP2, EPB41L4B, EPCAM, EPN3, ERBB2, ERBB3, ESRP1, ESRP2, FAM110C, FGFR3, FOXA1, FUT3, FXYD3, GJB1, GOLT1A, GRB7, GRHL2, GRTP1, HMGCS2, HSD11B2, IL20RA,
IRF6, KDF1, KIF12, KRT19, KRT8, LAD1, LPIN3, MAB21L4, MAL2, MARVELD2, MARVELD3, MYH14, MYO5B, MYO5C, OCLN, OVOL1, OVOL2, PCDH1, PKP3, PLEKHH1, PPL, PROM2, PRR15L, PRSS22, PRSS8,
PTPN3, RAB17, RAB25, RBBP8NL, RHPN2, RIPK4, S100A14, SACK1B, SCNN1A, SHANK2, SLC44A3, SLC44A4, SLC52A3, SOWAHB, STAP2, SYT7, TACC2, TMEM125, TMEM184A, TMPRSS2, TOM1L1, TSPAN1, TTC39A, VWA1, VWA2,
WWC1
